Curated Gene Ontology annotations of one organism
Evidence codes: ISS sequence or structural similarity

mitochondrial inner membrane (cellular component, GO:0005743)
- MT-ND4L (NADH-ubiquinone oxidoreductase chain 4L): located in, ISS
- MT-CYB (Cytochrome b): located in, ISS

plasma membrane (cellular component, GO:0005886)
- MC1R (Melanocyte-stimulating hormone receptor): located in, ISS

respiratory chain complex I (cellular component, GO:0045271)
- MT-ND4L: part of, ISS

NADH dehydrogenase (ubiquinone) activity (molecular function, GO:0008137)
- MT-ND4L: enables, ISS

Organism: Varecia variegata variegata
